Laryngeal Neoplasm
Homo sapiens, Harmonizome dataset DisGeNET Gene-Disease Associations

Link: https://www.disgenet.org/browser/0/1/0/C0023055
Set type: disease
Association: gene-disease associations curated from genetic association studies
Measurement: genetic association by data aggregation from genome-wide association and other genetic association studies

Genes (47):
ADH1B, ADH1C, ADH7, ANXA1, BIRC5, BMI1, BSG, CA9, CAPN10, CAV1, CCND1, CD44, CDH1, CHAF1A, CHAF1B, CNOT7, CNOT8, COMMD3-BMI1, CSE1L, CTNNB1, CXCL8, DEK, ENTPD5, EPHX1, ERBB2,
FGF3, GSTM1, ING3, INTS2, MAP3K8, MGST1, MLH1, NAT1, NAT2, NBN, PROM1, PTGS2, RB1, S100A8, SHMT1, STAT3, STK11, SULT1E1, TERT, TP53, XRCC1, ZAP70
